# regulation of synapse maturation

Organism: Homo sapiens
Source: SynGO expert annotations, shown on human orthologs

Genes annotated directly (28):
- NRG2 (neuregulin 2): (Intact tissue, RNAi / shRNA, Over-expression, Whole-cell patch clamp) PMID 26674872
- ROCK1 (Rho associated coiled-coil containing protein kinase 1): (Intact tissue, Cultured neurons, Genetic transformation, Electron Microscopy, Confocal, Whole-cell patch clamp) PMID 30826947
- VPS35 (VPS35 retromer complex component): (Intact tissue, Cultured neurons, Genetic transformation, Over-expression, Antibody, Electron Microscopy, Confocal) PMID 26521016
- AGO2 (argonaute RISC catalytic component 2): (Cultured neurons, Over-expression, Confocal) PMID 29735530
- PAK2 (p21 (RAC1) activated kinase 2): (Intact tissue, Genetic transformation, Electrophysiology) PMID 15295021
- CNTNAP1 (contactin associated protein 1): (Intact tissue, Genetic transformation, Microscopy) PMID 33148880
- CAMK2B (calcium/calmodulin dependent protein kinase II beta): (Intact tissue, Cell-free system, RNAi / shRNA, Over-expression, Electron Microscopy, Two-photon microscopy, Fluorescence recovery after photobleaching, Western blot) PMID 17404223
- ROCK2 (Rho associated coiled-coil containing protein kinase 2): (Intact tissue, Cultured neurons, Genetic transformation, Electron Microscopy, Confocal, Whole-cell patch clamp) PMID 30826947
- EXOC2 (exocyst complex component 2): (Intact tissue, Genetic transformation, Confocal) PMID 12575951
- MDGA2 (MAM domain containing glycosylphosphatidylinositol anchor 2): (Cultured neurons, Genetic transformation, Confocal) PMID 35532105
- ADGRB3 (adhesion G protein-coupled receptor B3): (Intact tissue, Genetic transformation, Over-expression, Antibody, Confocal, Whole-cell patch clamp) PMID 25611509
- DAB1 (DAB adaptor protein 1): (Intact tissue, Genetic transformation, Electron Microscopy) PMID 27624722
- C1QL2 (complement C1q like 2): (Intact tissue, Genetic transformation, RNAi / shRNA, Antibody, Confocal, Whole-cell patch clamp) PMID 25611509
- PAK3 (p21 (RAC1) activated kinase 3): (Intact tissue, Genetic transformation, Electrophysiology) PMID 15295021
- YWHAZ (tyrosine 3-monooxygenase/tryptophan 5-monooxygenase activation protein zeta): (Cultured neurons, Over-expression, Wide-field fluorescence) PMID 16959763
- IGSF9 (immunoglobulin superfamily member 9): (Cultured neurons, Over-expression, Whole-cell patch clamp) PMID 15340156
- SNX27 (sorting nexin 27): (Intact tissue, Genetic transformation, Confocal, Whole-cell patch clamp) PMID 33330482
- SDC2 (syndecan 2): (Cultured neurons, Over-expression, Antibody, Confocal) PMID 9971750
- DLGAP4 (DLG associated protein 4): (Intact tissue, Genetic transformation, Electron Microscopy, Confocal) PMID 30664629
- PAK1 (p21 (RAC1) activated kinase 1): (Intact tissue, Genetic transformation, Electrophysiology) PMID 15295021
- NEFL (neurofilament light chain): (Intact tissue, Genetic transformation, Confocal) PMID 25232125
- RELN (reelin): (Intact tissue, Genetic transformation, Electron Microscopy) PMID 27624722
- NRN1 (neuritin 1): (Intact tissue, Genetic transformation, Electron Microscopy, Whole-cell patch clamp) PMID 22190461
- SEMA7A (semaphorin 7A (JohnMiltonHagen blood group)): (Intact tissue, Genetic transformation, Confocal, Whole-cell patch clamp) PMID 25201975
- CLSTN1 (calsyntenin 1): (Intact tissue, Cultured neurons, Genetic transformation, Antibody, Confocal, Whole-cell patch clamp, Field recordings, Western blot) PMID 24966372
- MDGA1 (MAM domain containing glycosylphosphatidylinositol anchor 1): (Cultured neurons, Genetic transformation, Confocal) PMID 35532105
- FGF7 (fibroblast growth factor 7): (Cultured neurons, Genetic transformation, Over-expression, Antibody, Electron Microscopy, Confocal) PMID 20505669
- FGF22 (fibroblast growth factor 22): (Cultured neurons, Genetic transformation, Over-expression, Antibody, Electron Microscopy, Confocal) PMID 20505669; (Cultured neurons, Over-expression, Confocal) PMID 27627962

Identifier: GO:0090128
Parent terms: under synapse maturation
